Organism: Macaca mulatta
Source: Gene Ontology annotations
Aspect: biological process
Evidence codes: IEA electronic annotation

Genes annotated directly: involved in, IEA (6):
AMBRA1, ATG13, ATG14, BECN1, GPS2, SQSTM1

GO term: response to mitochondrial depolarisation
Any process that results in a change in state or activity of a cell (in terms of movement, secretion, enzyme production, gene expression, etc.) in response to the depolarization of one or more mitochondria.
Identifier: GO:0098780
Parent terms: is a cellular response to stress
